L-glutamic acid
Homo sapiens, Harmonizome dataset Guide to Pharmacology Chemical Ligands of Receptors

An optically active form of glutamic acid having L-configuration. (Chemical Entities of Biological Interest Ontology, CHEBI_16015)

Link: http://www.guidetopharmacology.org/GRAC/LigandDisplayForward?ligandId=1369
Set type: ligand (chemical)
Association: receptor-ligand (chemical) associations by expert curation
Measurement: association by literature curation

Genes (8):
GRM3, GRM2, GRM5, GRM8, GRM6, GRM7, GRM4, GRM1
